Organism: Homo sapiens
Source: DisGeNET, all sources
Class: Disease or Syndrome

Score 0.3 or more (11):
PTPN11, BRAF, HRAS, NRAS, MAP2K1, RAF1, SOS1, EPHA2, KRAS, MAP2K2, SHOC2

Score 0.1 to 0.3 (4):
CBL RIT1 SOS2 RRAS2

Score below 0.1, mostly text-mined (8):
IFNAR2, IFNB1, IL6, IL15, MAP2K7, PLAAT4, RNASE1, TNF

Disease: Noonan Syndrome 1
UMLS: C4551602
